Organism: Homo sapiens
Source: miEAA, miRPathDB Reactome mature

microRNAs (20):
hsa-miR-186-5p, hsa-miR-652-3p, hsa-miR-423-3p, hsa-miR-30a-3p, hsa-miR-93-5p, hsa-miR-125b-5p, hsa-miR-5007-5p, hsa-miR-16-5p, hsa-miR-4475, hsa-miR-4312, hsa-miR-15b-5p, hsa-miR-3935, hsa-miR-376a-2-5p, hsa-miR-31-3p, hsa-miR-635, hsa-miR-6508-5p, hsa-miR-8067, hsa-miR-34a-3p, hsa-miR-324-5p, hsa-miR-3161

microRNA set: NEP/NS2 Interacts with the Cellular Export Machinery
